intraciliary transport particle a
Homo sapiens, Harmonizome dataset COMPARTMENTS Text-mining Protein Localization Evidence Scores

The smaller subcomplex of the intraciliary transport particle; characterized complexes have molecular weights of 710-760 kDa. (Gene Ontology, GO_0030991)

Set type: cellular component
Association: protein-cellular component associations from automated text-mining of biomedical literature
Measurement: association by text-mining

Genes (45):
WDR19, IFT140, TULP3, IFT43, IFT172, GPR161, CABIN1, IFT122, IFT52, WDR35, ARL13B, DYNC2I2, FUZ, DYNC2H1, IFT27, IFT81, BBS7, TUB, IFT80, IFT88, IFT46, KIF7, HAVCR1, TULP1, SUFU,
CXCL10, IFT20, CXCL9, SHH, KIF3B, INVS, CILK1, TGM4, CCL2, ACKR5, MIR21, FBXL20, BBS2, GLI3, GLI2, KIF3A, SMO, COA8, CCR2, ACE
